# G50045TK

Organism: Homo sapiens
Source: Enrichr library GlyGen Glycosylated Proteins 2022
Set type: proteins carrying a glycan
Resource: https://www.glygen.org/

Genes (127):
- APOB (apolipoprotein B)
- NAGA (alpha-N-acetylgalactosaminidase)
- CLU (clusterin)
- CPB2 (carboxypeptidase B2)
- C4B (complement C4B (Chido/Rodgers blood group))
- ACE2 (angiotensin converting enzyme 2)
- AHSG (alpha 2-HS glycoprotein)
- LAMA4 (laminin subunit alpha 4)
- APOH (apolipoprotein H)
- PLG (plasminogen)
- EPO (erythropoietin)
- UMOD (uromodulin)
- MXRA5 (matrix remodeling associated 5)
- MMP1 (matrix metallopeptidase 1)
- LAMP1 (lysosome associated membrane protein 1)
- HRG (histidine rich glycoprotein)
- ATRN (attractin)
- TF (transferrin)
- VPS13A (vacuolar protein sorting 13 homolog A)
- FBN3 (fibrillin 3)
- COL6A1 (collagen type VI alpha 1 chain)
- VTN (vitronectin)
- CD59 (CD59 molecule (CD59 blood group))
- LAMC1 (laminin subunit gamma 1)
- IL18BP (interleukin 18 binding protein)
- LAMA2 (laminin subunit alpha 2)
- BMPR2 (bone morphogenetic protein receptor type 2)
- COL6A2 (collagen type VI alpha 2 chain)
- JCHAIN (joining chain of multimeric IgA and IgM)
- CSN1S1 (casein alpha s1)
- GPLD1 (glycosylphosphatidylinositol specific phospholipase D1)
- SERPINA7 (serpin family A member 7)
- CEL (carboxyl ester lipase)
- CFI (complement factor I)
- LRP1 (LDL receptor related protein 1)
- PTPRC (protein tyrosine phosphatase receptor type C)
- LAMA1 (laminin subunit alpha 1)
- LAMP2 (lysosome associated membrane protein 2)
- NCAM1 (neural cell adhesion molecule 1)
- TNFRSF11B (TNF receptor superfamily member 11b)
- ITIH4 (inter-alpha-trypsin inhibitor heavy chain 4)
- ITGA5 (integrin subunit alpha 5)
- LTBP1 (latent transforming growth factor beta binding protein 1)
- AGT (angiotensinogen)
- DCN (decorin)
- SERPINC1 (serpin family C member 1)
- SIGLEC5 (sialic acid binding Ig like lectin 5)
- FGB (fibrinogen beta chain)
- AFP (alpha fetoprotein)
- PTGDS (prostaglandin D2 synthase)
- VWF (von Willebrand factor)
- A2M (alpha-2-macroglobulin)
- COL12A1 (collagen type XII alpha 1 chain)
- SERPING1 (serpin family G member 1)
- HJURP (Holliday junction recognition protein)
- F10 (coagulation factor X)
- AMBP (alpha-1-microglobulin/bikunin precursor)
- ASPN (asporin)
- SELL (selectin L)
- SIGLEC7 (sialic acid binding Ig like lectin 7)
- BUB1B (BUB1 mitotic checkpoint serine/threonine kinase B)
- ALCAM (activated leukocyte cell adhesion molecule)
- EMILIN1 (elastin microfibril interfacer 1)
- FBN1 (fibrillin 1)
- CD40LG (CD40 ligand)
- AFM (afamin)
- APCS (amyloid P component, serum)
- CP (ceruloplasmin)
- DNAH11 (dynein axonemal heavy chain 11)
- LGALS3BP (galectin 3 binding protein)
- ALPI (alkaline phosphatase, intestinal)
- LCAT (lecithin-cholesterol acyltransferase)
- APOD (apolipoprotein D)
- C4A (complement C4A (Chido/Rodgers blood group))
- PIP (prolactin induced protein)
- LTF (lactotransferrin)
- MAP10 (microtubule associated protein 10)
- IFNG (interferon gamma)
- PVR (PVR cell adhesion molecule)
- PIGR (polymeric immunoglobulin receptor)
- THBS2 (thrombospondin 2)
- PEAK1 (pseudopodium enriched atypical kinase 1)
- ORM1 (orosomucoid 1)
- VASN (vasorin)
- MME (membrane metalloendopeptidase)
- EFEMP2 (EGF-like fibulin extracellular matrix protein 2)
- PSAP (prosaposin)
- FGG (fibrinogen gamma chain)
- KNG1 (kininogen 1)
- HP (haptoglobin)
- COLGALT1 (collagen beta(1-O)galactosyltransferase 1)
- THBS1 (thrombospondin 1)
- IL2 (interleukin 2)
- CD14 (CD14 molecule)
- KLK3 (kallikrein related peptidase 3)
- AEBP1 (AE binding protein 1)
- BTN1A1 (butyrophilin subfamily 1 member A1)
- ORM2 (orosomucoid 2)
- FN1 (fibronectin 1)
- ITGB1 (integrin subunit beta 1)
- POSTN (periostin)
- CTSD (cathepsin D)
- PLAT (plasminogen activator, tissue type)
- ADAMTSL2 (ADAMTS like 2)
- HYOU1 (hypoxia up-regulated 1)
- LRG1 (leucine rich alpha-2-glycoprotein 1)
- C8A (complement C8 alpha chain)
- TFRC (transferrin receptor)
- CFH (complement factor H)
- F2 (coagulation factor II, thrombin)
- CGA (glycoprotein hormones, alpha polypeptide)
- SERPINA1 (serpin family A member 1)
- SPARC (secreted protein acidic and cysteine rich)
- REN (renin)
- FBN2 (fibrillin 2)
- EPB41L3 (erythrocyte membrane protein band 4.1 like 3)
- ITIH2 (inter-alpha-trypsin inhibitor heavy chain 2)
- CD4 (CD4 molecule)
- F11 (coagulation factor XI)
- FGA (fibrinogen alpha chain)
- BGN (biglycan)
- SUMF2 (sulfatase modifying factor 2)
- HPX (hemopexin)
- OLFML3 (olfactomedin like 3)
- AZGP1 (alpha-2-glycoprotein 1, zinc-binding)
- DPEP1 (dipeptidase 1)
- CGB3 (chorionic gonadotropin subunit beta 3)
